Organism: Homo sapiens
Source: ChEA3 tissue library, muscle
Content: genes co-expressed with the factor in samples of this tissue

Co-expressed genes (300):
SET, CAPRIN1, CAND1, XRCC5, ZNF260, PLEKHA8, ADNP2, KDM1A, DHX15, SS18, SPIN1, ODF2, NONO, IGF2BP3, KIF2A, LDAH, SCRN1, NRAS, TDP1, SMARCAD1, PHTF1, CDK6, NAP1L1, MSH6, ZSCAN12,
C18orf54, CPSF3, SMARCA5, GDI2, KIF18A, HNRNPC, TMEM183A, CENPE, EIF2S3, HDAC2, YWHAQ, SKP2, HS2ST1, BUB1B, XRN2, KPNB1, DHX9, KIF20B, SPRING1, EZH2, DCTN5, SLC36A4, CCDC88A, SINHCAF, PRPSAP2,
DBF4, SMC2, RBMS1, PTBP3, TRIM59, MEX3C, XPO5, KDM5B, MOB1A, NUDT21, WDHD1, ASPM, SUCO, SUPT16H, SMARCC1, MIB1, PHF14, CEP78, RBM12, IGF2BP2, RP11-382A20.3, HACD3, CENPF, TP53BP1, RBBP9,
RCC2, CAPZA1, ELMOD2, GMPS, PHF6, CTNNB1, CDCA2, ARHGAP11A, KIAA0753, PANK3, KIF14, BUB1, KIF15, GTF3C4, DNA2, LMNB1, PAICS, GNAI3, SIKE1, APAF1, MIS18BP1, POLQ, TMPO, AQR, N4BP2,
NUP93, SGPL1, ZNF28, TAF2, ARL5B, NDC80, KIF20A, SLC39A10, CERS6, CIP2A, VPS35, TRPC1, TPX2, KIF23, BBX, TOM1L1, DLGAP5, ATAD2, CHD4, SEPTIN2, WDR75, CDC23, PPIA, MATR3, KNL1,
LSM11, SRSF3, NIPSNAP1, SGO2, NUDT11, ZNF887P, ERI1, CKAP2L, ETNK1, FUBP1, E2F5, PRPF40A, COPB2, CEP57, ZDHHC20, MAPRE1, RDH11, SMARCE1, ZDHHC13, TRIM44, STARD3NL, MAP9, ECT2, CBX3, PPP4R1,
CEP290, MSANTD3-TMEFF1, ZNF730, MASTL, NCAPD2, KIAA1549, HNRNPK, TGIF2, ZNF816, HELLS, EXOC5, RBBP8, CDC42, ZNF625, PARPBP, POGK, XPNPEP1, YWHAZ, KIF2C, KLHL42, SKA2, TTK, SPAG5, USP6NL, HJURP,
CCNB2, TOPBP1, COPB1, CCT6A, HNRNPR, PSRC1, STIL, CIT, ZNF280C, IGF2BP1, CCDC138, SPIN4, SORD, BRWD3, ZNF12, NCAPG, FUBP3, TRIM27, KNTC1, AP3B1, THG1L, CHEK1, CENPA, SMC3, MSH2,
SAE1, TASOR, HEATR1, CANX, PPAT, SRSF1, ABI2, MKI67, ACTR8, PAFAH1B2, CNN3, ILF2, KIF4A, ZNF627, GALNT7, ROBO1, SELENOI, KIF11, CCT5, CCDC14, RACGAP1, REST, NSD3, ARHGAP19, PGBD1,
PDE10A, NASP, LRP8, SLC71A1, CCT8, MTA2, CKAP2, CCNJ, PSD3, MBOAT2, ADAM10, ANLN, AGBL5, DDX50, STMN1, TM9SF3, SOX11, SENP1, CSNK2A2, ELOVL6, TICRR, CTDSPL2, ABCE1, EML4, CCNA2,
ZNF845, PRKX, NDC1, HMGN1, CDCA4, NFXL1, DNMT3B, SFXN1, DPY19L1, SEPTIN6, DZIP1L, CDC25C, POT1, SAPCD2, CLSPN, CCNE1, DEPDC1B, XPO1, CLTC, ZNF8-ERVK3-1, CCNB1, EXTL2, KNSTRN, DYNC1I2, WWC2,
CENPN, ARMCX2, DCAF17, IPO9, GNB4, CCNF, TOP2A, ZNF184, RPL5, ZMYM1, BTG3, ZC3HAV1L, NUP50, MTMR2, PGM2, ZNF738, HMGB3, NSD2, SF3B1, ZC2HC1A, TARS1, ROCK1, SMC4, LRRCC1, SKA3

Transcription factor: ZNF286A (zinc finger protein 286A)
